Organism: Mus musculus
Source: Mouse Genome Informatics, Mammalian Phenotype annotations of single-gene genotypes

Genes whose perturbation gives this phenotype (50):
- Ndufa11 (NADH:ubiquinone oxidoreductase subunit A11): Ndufa11<em1(IMPC)Bay>/Ndufa11<em1(IMPC)Bay>
- Sdhaf2 (succinate dehydrogenase complex assembly factor 2): Sdhaf2<em1(IMPC)J>/Sdhaf2<em1(IMPC)J>
- Trit1 (tRNA isopentenyltransferase 1): Trit1<tm1.1(KOMP)Vlcg>/Trit1<tm1.1(KOMP)Vlcg>
- Ap2s1 (adaptor-related protein complex 2, sigma 1 subunit): Ap2s1<em1(IMPC)Tcp>/Ap2s1<em1(IMPC)Tcp>
- B4gat1 (beta-1,4-glucuronyltransferase 1): B4gat1<tm1.1(KOMP)Vlcg>/B4gat1<tm1.1(KOMP)Vlcg>
- Ddx59 (DEAD box helicase 59): Ddx59<em1(IMPC)J>/Ddx59<em1(IMPC)J>
- Actr8 (ARP8 actin-related protein 8): Actr8<tm1.1(KOMP)Vlcg>/Actr8<tm1.1(KOMP)Vlcg>
- Timm22 (translocase of inner mitochondrial membrane 22): Timm22<tm1b(KOMP)Wtsi>/Timm22<tm1b(KOMP)Wtsi>
- Mrpl3 (mitochondrial ribosomal protein L3): Mrpl3<em1(IMPC)J>/Mrpl3<em1(IMPC)J> PMID:32376682
- Ipo11 (importin 11): Ipo11<tm1.1(KOMP)Vlcg>/Ipo11<tm1.1(KOMP)Vlcg>
- Mrps18c (mitochondrial ribosomal protein S18C): Mrps18c<tm1.1(KOMP)Vlcg>/Mrps18c<tm1.1(KOMP)Vlcg> PMID:32376682
- Wdr25 (WD repeat domain 25): Wdr25<em1(IMPC)J>/Wdr25<em1(IMPC)J>
- Nodal (nodal growth differentiation factor): Nodal<TgR(MPSVNeo)413.dRob>/Nodal<TgR(MPSVNeo)413.dRob> PMID:1879365
- Fastkd5 (FAST kinase domains 5): Fastkd5<tm1.1(KOMP)Vlcg>/Fastkd5<tm1.1(KOMP)Vlcg>
- Ccdc59 (coiled-coil domain containing 59): Ccdc59<em1(IMPC)J>/Ccdc59<em1(IMPC)J>
- Hars2 (histidyl-tRNA synthetase 2): Hars2<em1(IMPC)J>/Hars2<em1(IMPC)J>
- Ska2 (spindle and kinetochore associated complex subunit 2): Ska2<tm1b(KOMP)Wtsi>/Ska2<tm1b(KOMP)Wtsi>
- Ylpm1 (YLP motif containing 1): Ylpm1<tm1b(KOMP)Wtsi>/Ylpm1<tm1b(KOMP)Wtsi>
- 2310011J03Rik (RIKEN cDNA 2310011J03 gene): 2310011J03Rik<em1(IMPC)Mbp>/2310011J03Rik<em1(IMPC)Mbp>
- Isca1 (iron-sulfur cluster assembly 1): Isca1<tm1b(KOMP)Wtsi>/Isca1<tm1b(KOMP)Wtsi>
- Dolk (dolichol kinase): Dolk<em1(IMPC)J>/Dolk<em1(IMPC)J>
- Ube2m (ubiquitin-conjugating enzyme E2M): Ube2m<tm1.1(KOMP)Wtsi>/Ube2m<tm1.1(KOMP)Wtsi>
- Taf13 (TATA-box binding protein associated factor 13): Taf13<em1(IMPC)J>/Taf13<em1(IMPC)J> PMID:38593904
- Ndufa9 (NADH:ubiquinone oxidoreductase subunit A9): Ndufa9<em1(IMPC)J>/Ndufa9<em1(IMPC)J>
- Mtpap (mitochondrial poly(A) polymerase): Mtpap<tm1.1(KOMP)Vlcg>/Mtpap<tm1.1(KOMP)Vlcg>
- Eipr1 (EARP complex and GARP complex interacting protein 1): Eipr1<em1(IMPC)J>/Eipr1<em1(IMPC)J>
- Ndufs8 (NADH:ubiquinone oxidoreductase core subunit S8): Ndufs8<em1(IMPC)J>/Ndufs8<em1(IMPC)J>
- Cenpo (centromere protein O): Cenpo<tm1b(KOMP)Mbp>/Cenpo<tm1b(KOMP)Mbp>
- Strn3 (striatin, calmodulin binding protein 3): Strn3<tm1b(KOMP)Wtsi>/Strn3<tm1b(KOMP)Wtsi>
- Casc3 (exon junction complex subunit): Casc3<tm1.1(KOMP)Vlcg>/Casc3<tm1.1(KOMP)Vlcg>
- Nars2 (asparaginyl-tRNA synthetase 2 (mitochondrial)(putative)): Nars2<em1(IMPC)J>/Nars2<em1(IMPC)J>
- Borcs6 (BLOC-1 related complex subunit 6): Borcs6<tm1.1(KOMP)Vlcg>/Borcs6<tm1.1(KOMP)Vlcg>
- Pkm (pyruvate kinase, muscle): Pkm<em1(IMPC)Bay>/Pkm<em1(IMPC)Bay>
- Mrps22 (mitochondrial ribosomal protein S22): Mrps22<tm1.1(KOMP)Vlcg>/Mrps22<tm1.1(KOMP)Vlcg> PMID:32376682
- Mrpl44 (mitochondrial ribosomal protein L44): Mrpl44<em1(IMPC)J>/Mrpl44<em1(IMPC)J> PMID:32376682
- Sptssa (serine palmitoyltransferase, small subunit A): Sptssa<tm1b(KOMP)Wtsi>/Sptssa<tm1b(KOMP)Wtsi>
- Mars2 (methionine-tRNA synthetase 2 (mitochondrial)): Mars2<tm1.1(KOMP)Vlcg>/Mars2<tm1.1(KOMP)Vlcg>
- Tpk1 (thiamine pyrophosphokinase): Tpk1<em1(IMPC)J>/Tpk1<em1(IMPC)J>
- Mob4 (MOB family member 4, phocein): Mob4<em1(IMPC)J>/Mob4<em1(IMPC)J>
- Hlcs (holocarboxylase synthetase (biotin- [propriony-Coenzyme A-carboxylase (ATP-hydrolysing)] ligase)): Hlcs<em1(IMPC)J>/Hlcs<em1(IMPC)J>
- Smad2 (SMAD family member 2): Smad2<tm1Cxd>/Smad2<tm1Cxd> PMID:9689088
- Glrx3 (glutaredoxin 3): Glrx3<tm1.1(KOMP)Vlcg>/Glrx3<tm1.1(KOMP)Vlcg>
- Clpx (caseinolytic mitochondrial matrix peptidase chaperone subunit): Clpx<tm1.1(KOMP)Vlcg>/Clpx<tm1.1(KOMP)Vlcg>
- Bcs1l (BCS1 homolog, ubiquinol-cytochrome c reductase complex chaperone): Bcs1l<tm1.1(KOMP)Vlcg>/Bcs1l<tm1.1(KOMP)Vlcg>
- Mrpl22 (mitochondrial ribosomal protein L22): Mrpl22<tm1b(KOMP)Mbp>/Mrpl22<tm1b(KOMP)Mbp> PMID:32376682
- Elof1 (ELF1 homolog, elongation factor 1): Elof1<tm1.1(KOMP)Vlcg>/Elof1<tm1.1(KOMP)Vlcg> PMID:31276560
- Mtx2 (metaxin 2): Mtx2<em1(IMPC)J>/Mtx2<em1(IMPC)J>
- Washc4 (WASH complex subunit 4): Washc4<em1(IMPC)J>/Washc4<em1(IMPC)J>
- Rab11a (RAB11A, member RAS oncogene family): Rab11a<tm1b(KOMP)Wtsi>/Rab11a<tm1b(KOMP)Wtsi>
- Tomm70a (translocase of outer mitochondrial membrane 70A): Tomm70a<em1(IMPC)J>/Tomm70a<em1(IMPC)J>

Phenotype: absent head fold
inability to form the crescent-shaped, ventrally located fold of the embryonic disc at the future cephalic end of the developing embryo; the head fold constitutes the first body fold, and initiates brain, foregut and heart development
Identifier: MP:0012724
Synonyms: absent headfold; failure of head fold formation; failure of headfold formation
Parent terms: is a abnormal head fold morphology
